establishment of organelle localization
Saccharomyces cerevisiae S288C, Gene Ontology annotations

The directed movement of an organelle to a specific location.

Identifier: GO:0051656
Synonyms: establishment of organelle localisation
Parent terms: is a establishment of localization; is a organelle localization
Child terms with annotated genes: ribosomal subunit export from nucleus (67); nuclear migration (25); establishment of spindle localization (22); establishment of vesicle localization (5); establishment of mitochondrion localization (5); organelle transport along microtubule (25); microtubule plus-end directed mitotic chromosome migration (2)
Aspect: biological process
Evidence codes: IMP mutant phenotype

Genes annotated directly (1):
- VAC8 (protein anchor VAC8): acts upstream of or within, IMP (happens during cellular response to nitrogen starvation) PMID:32508216

Further genes annotated to more specific terms (112):
- TUB3 (alpha-tubulin TUB3)
- DYN3 (dynein light intermediate chain)
- RIX7 (putative AAA family ATPase RIX7)
- DMA2 (ubiquitin-conjugating protein DMA2)
- RNA1 (GTPase-activating protein RNA1)
- GSP2 (Ran GTPase GSP2)
- PAC11 (dynein intermediate chain)
- RPS0A (40S ribosomal protein uS2 RPS0A)
- CMD1 (calmodulin)
- NUP120 (Nup120p)
- NIP100 (Nip100p)
- MRT4 (ribosome assembly factor MRT4)
- RPS28A (40S ribosomal protein eS28 RPS28A)
- RPS26B (40S ribosomal protein eS26 RPS26B)
- NUP85 (Nup85p)
- SNF1 (AMP-activated serine/threonine-protein kinase catalytic subunit SNF1)
- RPL1A (60S ribosomal protein uL1 RPL1A)
- LDB18 (Ldb18p)
- ECM1 (Ecm1p)
- YVH1 (tyrosine protein phosphatase YVH1)
- AIM21 (Aim21p)
- MPS3 (Mps3p)
- NUD1 (Nud1p)
- BUD20 (Bud20p)
- MDM10 (Mdm10p)
- RPS18B (40S ribosomal protein uS13 RPS18B)
- KAR9 (Kar9p)
- NUM1 (Num1p)
- PNO1 (Pno1p)
- CIK1 (Cik1p)
- NUP116 (FG-nucleoporin NUP116)
- NOG2 (putative GTPase NOG2)
- BUD23 (18S rRNA (guanine1575-N7)-methyltransferase)
- ARC18 (Arc18p)
- LTV1 (ribosome biogenesis protein LTV1)
- MEX67 (Mex67p)
- YAR1 (Yar1p)
- SHP1 (protein phosphatase regulator SHP1)
- RRS1 (ribosome biogenesis protein RRS1)
- RPS10A (40S ribosomal protein eS10 RPS10A)
- LDM1 (myosin adaptor LDM1)
- NSP1 (FG-nucleoporin NSP1)
- KIP2 (Kip2p)
- SHE1 (She1p)
- TOP1 (DNA topoisomerase 1)
- ARB1 (ATP-binding cassette family ATPase ARB1)
- TIF6 (translation initiation factor 6)
- RPS0B (40S ribosomal protein uS2 RPS0B)
- KIP3 (tubulin-dependent ATPase KIP3)
- ZUO1 (zuotin)
- ARX1 (putative hydrolase)
- NUP82 (linker nucleoporin NUP82)
- RPS19B (40S ribosomal protein eS19 RPS19B)
- ARP10 (Arp10p)
- NDL1 (Ndl1p)
- MTR2 (Mtr2p)
- RLI1 (Fe-S cluster-binding ribosome biosynthesis protein)
- NOG1 (putative GTPase NOG1)
- RPS15 (40S ribosomal protein uS19 RPS15)
- ARP2 (actin-related protein 2)
- RPF1 (rRNA-binding ribosome biosynthesis protein RPF1)
- RPL40A (ubiquitin-60S ribosomal protein eL40 RPL40A fusion protein)
- SLX9 (Slx9p)
- LOC1 (Loc1p)
- TEM1 (Ras family GTPase TEM1)
- DMA1 (ubiquitin-conjugating protein DMA1)
- JSN1 (Jsn1p)
- ARP1 (actin-related protein 1)
- RPS3 (40S ribosomal protein uS3 RPS3)
- RPS18A (40S ribosomal protein uS13 RPS18A)
- MYO4 (myosin 4)
- RPS10B (40S ribosomal protein eS10 RPS10B)
- BNI1 (formin BNI1)
- YRB2 (Yrb2p)
- BIK1 (Bik1p)
- JJJ1 (Jjj1p)
- TUB1 (alpha-tubulin TUB1)
- RPS28B (40S ribosomal protein eS28 RPS28B)
- NUP49 (FG-nucleoporin NUP49)
- RPL1B (60S ribosomal protein uL1 RPL1B)
- CRM1 (exportin CRM1)
- SLK19 (Slk19p)
- DYN2 (dynein light chain)
- SDA1 (Sda1p)
- RPL40B (ubiquitin-60S ribosomal protein eL40 RPL40B fusion protein)
- NOP9 (RNA-binding RNA processing protein NOP9)
- NIC96 (linker nucleoporin NIC96)
- DYN1 (dynein heavy chain)
- RPS19A (40S ribosomal protein eS19 RPS19A)
- NMD3 (ribosome-binding protein NMD3)
- NUG1 (RNA-binding GTPase NUG1)
- SRM1 (Ran guanyl-nucleotide exchange factor)
- BIM1 (microtubule-binding protein BIM1)
- GPA1 (guanine nucleotide-binding protein subunit alpha)
- BCP1 (protein-transporting protein BCP1)
- JNM1 (Jnm1p)
- RPS26A (40S ribosomal protein eS26 RPS26A)
- KAR3 (Kar3p)
- RPS5 (40S ribosomal protein uS7 RPS5)
- PAC1 (Pac1p)
- YHC3 (amino acid transporter YHC3)
- NUP1 (FG-nucleoporin NUP1)
- SSB1 (Hsp70 family ATPase SSB1)
- NOP53 (Nop53p)
- RPS2 (40S ribosomal protein uS5 RPS2)
- MLC1 (Mlc1p)
- NUP159 (FG-nucleoporin NUP159)
- SSB2 (Hsp70 family ATPase SSB2)
- MYO2 (myosin 2)
- STU2 (Stu2p)
- LSG1 (ribosome biogenesis GTPase LSG1)
- GSP1 (Ran GTPase GSP1)
